digestive tract morphogenesis (GO:0048546)
Caenorhabditis elegans, WormEnrichr library GO Biological Process AutoRIF Predicted zscore

Set type: genes predicted for the term from their co-expression with genes already linked to it

Genes (200):
nsy-1, syd-1, shn-1, frm-7, ced-11, efn-4, gap-2, Y64G10A.7, vab-15, cfi-1, chd-3, ttyh-1, Y43F8C.3, lron-11, rig-3, zfp-1, nlr-1, ncam-1, vab-3, grk-1, chts-1, set-16, hmr-1, tln-1, mab-20,
cdh-9, slo-1, zoo-1, plx-2, ldb-1, gpb-1, W03G11.4, dgn-1, madd-2, ncx-3, syd-9, rrc-1, mig-15, set-19, ttx-1, sax-3, hbl-1, ZK287.1, nrx-1, F46H5.4, afd-1, dex-1, R04E5.8, mig-10, F28E10.1,
F25F8.1, nhr-25, unc-5, F11D5.1, egl-46, osg-1, Y39G10AR.11, F52G3.1, dep-1, cdh-4, hst-3.2, daf-19, igcm-3, sup-37, myrf-2, lad-2, miz-1, apa-2, clec-78, exc-7, ceh-20, unc-53, nab-1, dlg-1, hlb-1,
toca-1, cls-3, F57A8.1, bug-1, dpy-21, lin-59, bam-2, aex-3, jmjd-3.1, ebax-1, sor-1, rpm-1, F14B4.1, mig-38, egl-30, ztf-6, aat-3, max-1, lrk-1, unc-44, rsf-1, agr-1, mec-8, syg-2, ddr-1,
zfh-2, che-3, lrp-2, unc-51, cbp-1, tag-278, sdn-1, eri-12, sma-9, syd-2, zag-1, lrch-1, unc-83, cnt-2, asd-2, fmil-1, chd-7, B0198.3, spc-1, dpy-22, tol-1, din-1, atgp-1, gogo-1, ajm-1,
pqn-41, F39C12.1, grdn-1, rga-9, ddr-2, gei-8, syg-1, crb-1, fln-2, alg-1, igcm-1, F10G8.8, F53B3.5, ten-1, egl-19, ptp-3, toe-4, lin-17, ctbp-1, arrd-4, egl-44, W06H8.6, ptp-1, ceh-6, F33G12.6,
unc-6, atg-2, magi-1, frm-5.1, rig-1, Y75B8A.6, T28D6.4, cam-1, sma-1, scd-1, clc-8, F26F12.3, F47G4.4, let-526, dpy-23, cdh-3, hpk-1, lit-1, coh-1, attf-4, bed-2, unc-33, K09F5.6, unc-73, cdh-1,
jac-1, sup-26, fmi-1, unc-70, Y67D8C.9, klc-2, daf-3, dip-2, gei-4, lgl-1, ftt-2, unc-115, frm-3, C02B10.3, F54E4.3, dsh-1, R03H10.2, wdfy-3, igcm-2, C06B8.7, dys-1, pha-4, kpc-1, ptrn-1, dpy-27
